GO0048814 regulation of dendrite morphogenesis
Mus musculus, miEAA, miRWalk GO mature

microRNAs (17):
- mmu-let-7b-5p
- mmu-miR-136-5p
- mmu-miR-149-5p
- mmu-miR-15a-5p
- mmu-miR-19b-3p
- mmu-miR-223-3p
- mmu-miR-24-3p
- mmu-miR-297a-5p
- mmu-miR-301b-3p
- mmu-miR-30e-5p
- mmu-miR-324-3p
- mmu-miR-340-5p
- mmu-miR-34b-5p
- mmu-miR-425-5p
- mmu-miR-541-5p
- mmu-miR-7b-5p
- mmu-miR-9-5p
